urokinase plasminogen activator signaling pathway (GO:0038195)
Mus musculus, miEAA, GO Annotations indirect mature

microRNAs (18):
- mmu-miR-466i-3p
- mmu-miR-344e-3p
- mmu-miR-329-3p
- mmu-miR-344d-3p
- mmu-miR-338-5p
- mmu-miR-466o-3p
- mmu-miR-362-3p
- mmu-miR-466m-3p
- mmu-miR-759
- mmu-miR-298-5p
- mmu-miR-466f-3p
- mmu-miR-369-3p
- mmu-miR-495-3p
- mmu-miR-1264-3p
- mmu-miR-374b-5p
- mmu-miR-410-3p
- mmu-miR-1192
- mmu-miR-543-3p
